# aryl sulfotransferase activity (GO:0004062)

Organism: Mus musculus
Source: miEAA, GO Annotations indirect mature

microRNAs (1):
mmu-miR-5135
